GO0005750 mitochondrial respiratory chain complex iii
Homo sapiens, miEAA, miRWalk GO mature

microRNAs (17):
hsa-miR-106b-5p hsa-miR-1296-5p hsa-miR-155-5p hsa-miR-17-5p hsa-miR-183-5p hsa-miR-18a-3p hsa-miR-192-5p hsa-miR-196a-5p hsa-miR-20a-5p hsa-miR-23b-3p hsa-miR-26b-5p hsa-miR-30c-5p hsa-miR-320b hsa-miR-615-3p hsa-miR-877-3p hsa-miR-92a-3p hsa-miR-93-5p
